GO term: L-glutamate transmembrane transporter activity
Species: Xenopus tropicalis
Database: Gene Ontology annotations
Description: Enables the transfer of L-glutamate from one side of a membrane to the other. L-glutamate is the anion of 2-aminopentanedioic acid.
Identifier: GO:0005313
Parent terms: is a dicarboxylic acid transmembrane transporter activity; is a acidic amino acid transmembrane transporter activity; is a L-amino acid transmembrane transporter activity
Child terms with annotated genes: cystine:glutamate antiporter activity (1); L-glutamate uniporter activity (1)
Aspect: molecular function
Evidence codes: IBA biological aspect of ancestor; IEA electronic annotation

Genes annotated directly (2):
- slc25a22l (solute carrier family 25 (mitochondrial carrier: glutamate), member 22 like): enables, IEA; IBA
- slc25a22 (solute carrier family 25 (mitochondrial carrier: glutamate), member 22): enables, IEA

Genes annotated directly: enables, IBA (13):
- LOC100496215 (excitatory amino acid transporter 5)
- LOC100496635 (excitatory amino acid transporter 2)
- slc17a6 (solute carrier family 17 member 6)
- slc17a7 (solute carrier family 17 (vesicular glutamate transporter), member 7)
- slc17a8 (solute carrier family 17 (vesicular glutamate transporter), member 8)
- slc1a1 (solute carrier family 1 (neuronal/epithelial high affinity glutamate transporter, system Xag), member 1)
- slc1a2 (solute carrier family 1 member 2)
- slc1a3 (solute carrier family 1 member 3)
- slc1a6 (solute carrier family 1 (high affinity aspartate/glutamate transporter), member 6)
- slc1a7 (solute carrier family 1 (glutamate transporter), member 7)
- slc25a12 (solute carrier family 25 member 12)
- slc25a13 (solute carrier family 25 member 13)
- slc25a18 (solute carrier family 25 member 18)

Further genes annotated to more specific terms (1):
- slc7a11 (solute carrier family 7 member 11)
